GO term: pulmonary valve formation
Species: Bos taurus
Database: Gene Ontology annotations
Description: The developmental process pertaining to the initial formation of the pulmonary valve from unspecified parts. This process begins with the specific processes that contribute to the appearance of the discrete structure and ends when the structural rudiment is recognizable.
Identifier: GO:0003193
Parent terms: is a heart valve formation; part of pulmonary valve morphogenesis
Aspect: biological process
Evidence codes: IEA electronic annotation

Genes annotated directly (2):
- GJA5 (gap junction protein alpha 5): involved in, IEA
- TBX20 (T-box transcription factor 20): involved in, IEA
